Organism: Homo sapiens
Source: Harmonizome dataset GeneRIF Biological Term Annotations
Set type: biological term
Association: gene-biological term associations from literature-supported statements describing functions of genes
Measurement: association by literature curation

Genes (464):
ABCA1, ABCA12, ABCB1, ABCC2, ABCG1, ABCG2, ABCG4, ABHD5, ABL1, ACTN1, ADAM10, ADAM17, ADAM9, ADCY6, ADCYAP1, ADM2, ADORA2A, AFDN, AFM, AGER, AGRN, AKAP12, AKAP9, AKT1, ALB,
ALDH2, ALK, ALOX12B, ALOXE3, ALPI, ANGPT1, ANGPT2, ANK1, APOBEC3C, APOBEC3G, APOC1, APOE, APP, AQP1, AQP3, AQP4, AQP5, AQP8, ARHGAP29, ARHGAP35, ARHGEF2, ARHGEF7, ARL13B, BAX, BMP2,
BPI, CALML5, CAMK2D, CAMP, CAPN2, CASP14, CASP8, CASR, CAV1, CCKBR, CCL2, CCM2, CCNA2, CCR5, CD14, CD163, CD40, CD44, CDC42, CDH1, CDH13, CDH5, CDKN1A, CDKN2A, CDSN,
CEACAM1, CERS3, CFTR, CHGA, CHRM1, CLDN1, CLDN11, CLDN2, CLDN3, CLDN4, CLDN5, CLDN7, CLDN8, CNR1, CNR2, CRYGD, CST6, CSTA, CTCF, CTF1, CTNNA1, CTNNB1, CTNND1, CTRL, CTSH,
CTTN, CXCL12, CXCL8, CXCR4, CYP27B1, CYP2D6, CYP46A1, DBI, DEFB103B, DEFB4A, DMBT1, DMD, DNM2, DSG1, DSG2, DUSP1, EDN1, EDNRB, EFNA1, EGF, EGFR, ELANE, ELK1, EMD, EPO,
ERBB2, ERG, EVL, EXOC5, EXOC6, EZR, F10, F11R, F2, F2R, F2RL1, FA2H, FAS, FBXW7, FCGR3A, FERMT3, FGF2, FGG, FKBP1B, FLG, FLG2, FLI1, FLNA, FLT1, FOXM1,
FOXO3, FXYD3, FYN, GBA1, GBP1, GCG, GCNT3, GDNF, GH1, GJB2, GJB6, GKN1, GLRX, GMCL1, GNA12, GNB1, GPR39, GRK1, GSN, GUCY2C, H2BC12, HGF, HIF1A, HIF1AN, HMGB1,
HNF4A, HP, HRNR, HSPB1, HSPB2, HTR3A, IAPP, ICAM1, IDO1, IFNB1, IFNG, IL10, IL13, IL15, IL17A, IL18, IL1B, IL22, IL27, IL36B, IL4, IL6, IL6R, IQGAP1, IRF3,
ITGA3, ITGA4, ITGAM, ITGAV, ITGB1, ITGB4, ITGB6, JAK3, JUND, KDR, KHDRBS3, KLF2, KLK7, KPNB1, KRAS, KRIT1, KRT1, KRT16, KRT20, KRT8, LAYN, LCE3B, LCE3C, LCN2, LGALS1,
LGALS3, LORICRIN, LRP1, LRRK2, MAP3K1, MAP3K12, MAP3K5, MAPK1, MAPK14, MAPK3, MAPT, MARVELD2, MC1R, MCAM, MDM2, MET, MIR155, MIR204, MIR211, MIR320A, MMP2, MMP9, MPO, MRE11, MS4A8,
MSN, MUC1, MUC16, MUC17, MUC2, MYADM, MYC, MYH9, MYLK, MYO6, NAPA, NBN, NCOA2, NCOA3, NEDD4, NFE2L2, NFKB2, NHERF1, NIPAL4, NLRX1, NME1, NOD1, NOD2, NONO, NOS2,
NOS3, NOTCH1, NOX1, NPC1, NPHS2, NPSR1, NR1I2, NR1I3, NR2F2, NRG1, NRP1, NUAK2, NUP153, NUP62, NUP98, OCLN, OIT3, OLR1, ORM1, PADI2, PAH, PAK1, PARP1, PCSK9, PDCD10,
PDCD6IP, PDE2A, PDE4D, PDGFB, PECAM1, PHB1, PIK3CA, PIK3R1, PLA2G2A, PLA2G2F, PLA2G4A, PLA2G5, PLAT, PLCG1, PLEKHA7, PLG, PLTP, POLR2A, PON1, PPARD, PPHLN1, PPP1R12A, PPP1R14A, PPP1R16B, PRKAA1,
PRKAB1, PRKACA, PRKCA, PRKCB, PRKCD, PRKCE, PRKCI, PRKCQ, PRKCZ, PRKD1, PRKD3, PRL, PRNP, PROC, PROCR, PROS1, PRSS8, PTGER4, PTGIR, PTK2, PTK2B, PTPA, PTPN2, PXN, RAC1,
RAD50, RALBP1, RAP1A, RAP2A, RAPGEF3, RASIP1, RBPJ, RDX, RELA, RET, RHOA, RHOD, RNASEL, ROBO4, ROCK1, ROCK2, RRAS, RYR1, RYR2, RYR3, S100A7, S1PR1, S1PR2, S1PR5, SCGB1A1,
SDC1, SELPLG, SEPTIN2, SERPINB3, SERPINF2, SERPINI1, SETD1A, SGPP1, SH3GL2, SLC14A1, SLC22A1, SLC22A2, SLC27A4, SLC2A1, SLC2A12, SLC2A3, SLC2A4, SLC38A2, SLC5A1, SLC5A7, SLC9A1, SLCO1A2, SLCO1C1, SLIT2, SMAD2,
SMAD4, SMPD1, SMPD2, SOD1, SPARC, SPHK1, SPINK5, SPINK6, SSRP1, ST14, STAT1, STAT6, STK25, STK39, STOM, STS, SUPT16H, SYN1, TACSTD2, TARDBP, TEK, TERF2IP, TERT, TF, TFF3,
TGFB1, TGFB2, TGFB3, TGM1, TGM3, THBS1, TIAM1, TIMP3, TJP1, TJP2, TLR2, TLR3, TLR4, TLR5, TMEM231, TNF, TNFAIP3, TNFSF12, TP53, TP73, TRAF2, TRAF6, TRIM5, TRPC6, TRPM3,
TRPV1, TRPV4, TTR, TYRO3, UCHL1, UMOD, UTRN, VASP, VDR, VEGFA, VIP, WTIP, XPO1, YWHAB

Set: barrier
